# Sphingosine-1-phosphate phosphatases (SGPP)

Organism: Homo sapiens
Source: HGNC gene groups

Members (2):
- SGPP2 (sphingosine-1-phosphate phosphatase 2)
- SGPP1 (sphingosine-1-phosphate phosphatase 1)

Identifier: HGNC group 1070
Parent terms: subgroup of Lipid phosphatases
